Organism: Homo sapiens
Source: Enrichr library Rummagene signatures
Set type: gene sets mined from supplementary tables of open-access papers
Resource: https://rummagene.com/

Labelled down (40):
ACTN1, ALYREF, ANGPTL6, CDO1, DISP1, DPYSL3, EED, EIF4H, FBN2, FSCN1, GAS2, GTF2I, HDLBP, HSPB3, P3H4, PAPSS1, PDCD5, PER1, PLOD1, PPIC, PRMT5, PTTG1, PTTG2, PTTG3P, RNPS1,
SERP1, SLC25A1, SNX24, SRSF2, TCEAL8, TCFL5, TGIF1, THY1, TLE5, TMED2, TYMS, UBE2E2, UQCRFS1, UQCRFS1P1, VAT1

Gene list: PMC3102668-pone.0019774.s020.xls-LT3 Vs LT2-down Regulation-Human Gene
Study: PMC3102668
